# establishment of imaginal disc-derived wing hair orientation

Organism: Drosophila melanogaster
Source: Gene Ontology annotations
Aspect: biological process
Evidence codes: IEA electronic annotation; IGI genetic interaction; IMP mutant phenotype; TAS traceable author statement

Orientation of hairs in the imaginal disc-derived wing along a proximal-distal axis, such that each cell of the wing produces one wing hair which points in a distal direction.

Genes annotated directly (22):
- app (approximated): involved in, IMP PMID:18804377
- ATP6AP2 (ATPase H+ transporting accessory protein 2): involved in, IMP PMID:23292348
- dgo (diego): involved in, IMP PMID:11703927; IMP PMID:15937478; IMP PMID:22391484
- ds (dachsous): involved in, IMP PMID:16687445; IMP PMID:20817616; IMP PMID:21379328
- dsh (dishevelled): involved in, IMP PMID:15075368; IMP PMID:16824921
- fj (four-jointed): involved in, IMP PMID:21379328
- ft (fat): involved in, IMP PMID:16687445; IMP PMID:16735478; IMP PMID:20817616; IMP PMID:21379328; 1 more
- fz (frizzled): involved in, IMP PMID:10490098; IMP PMID:11239465; IMP PMID:15937478; IMP PMID:16824922
- Galphao (G protein alpha subunit o): involved in, IMP PMID:15652486
- in (inturned): involved in, TAS PMID:12137730
- LIMK1 (LIM domain kinase 1): involved in, IMP PMID:16571634
- Mtl (Mig-2-like): involved in, IMP PMID:17616927
- par-1 (par-1): involved in, IMP PMID:20817616
- Pgcl (Pepsinogen C-like): involved in, IMP PMID:24403181
- pk (prickle): involved in, IMP PMID:15937478; IMP PMID:21379328; IMP PMID:22391484
- Rbsn-5 (Rabenosyn-5): involved in, IMP PMID:20534670
- Rok (Rho kinase): involved in, IMP PMID:11301004
- scrib (scribble): involved in, IMP PMID:19563796
- SMC3 (Structural maintenance of chromosomes 3): involved in, IMP PMID:22563761
- stan (starry night): involved in, IGI with dgo PMID:22391484; IEA
- tsr (twinstar): involved in, IMP PMID:16571634
- Vang (Van Gogh): involved in, IMP PMID:15937478

Further genes annotated to more specific terms (3):
mwh, frtz, Rac1

Identifier: GO:0001737
Synonyms: establishment of wing hair orientation
Parent terms: is a establishment of planar polarity; is a post-embryonic animal morphogenesis; part of imaginal disc-derived wing hair organization
Child terms with annotated genes: imaginal disc-derived wing hair site selection (4)
